# Piroxicam Action Pathway

Organism: Rattus norvegicus
Source: SMPDB, Enrichment Map gene sets
Note: members projected from human orthologs

Genes (25):
- Akr1c3 (aldo-keto reductase family 1, member C3)
- Alox12 (arachidonate 12-lipoxygenase, 12S type)
- Alox12b (arachidonate 12-lipoxygenase, 12R type)
- Alox15 (arachidonate 15-lipoxygenase)
- Alox15b (arachidonate 15-lipoxygenase, type B)
- Alox5 (arachidonate 5-lipoxygenase)
- Cbr1 (carbonyl reductase 1)
- Cyp2b2 (cytochrome P450, family 2, subfamily b, polypeptide 2)
- Cyp2e1 (cytochrome P450, family 2, subfamily e, polypeptide 1)
- Cyp2j4 (cytochrome P450, family 2, subfamily j, polypeptide 4)
- Cyp2u1 (cytochrome P450, family 2, subfamily u, polypeptide 1)
- Cyp4f17 (cytochrome P450, family 4, subfamily f, polypeptide 17)
- Cyp4f18 (cytochrome P450, family 4, subfamily f, polypeptide 18)
- Cyp4f4 (cytochrome P450, family 4, subfamily f, polypeptide 4)
- Ephx2 (epoxide hydrolase 2)
- Gpx1 (glutathione peroxidase 1)
- Lta4h (leukotriene A4 hydrolase)
- Ltc4s (leukotriene C4 synthase)
- Prxl2b (peroxiredoxin like 2B)
- Ptgds (prostaglandin D2 synthase)
- Ptges (prostaglandin E synthase)
- Ptgis (prostaglandin I2 synthase)
- Ptgs1 (prostaglandin-endoperoxide synthase 1)
- Ptgs2 (prostaglandin-endoperoxide synthase 2)
- Tbxas1 (thromboxane A synthase 1)

Identifier: SMP0000077
